Organism: Homo sapiens
Source: miEAA, GO Annotations indirect mature

microRNAs (177):
hsa-miR-550b-2-5p, hsa-miR-3672, hsa-miR-361-5p, hsa-miR-362-3p, hsa-miR-548aj-3p, hsa-miR-665, hsa-miR-520g-3p, hsa-miR-568, hsa-miR-4698, hsa-miR-873-3p, hsa-miR-92b-3p, hsa-miR-196a-3p, hsa-miR-5000-5p, hsa-miR-4292, hsa-miR-4649-3p, hsa-miR-548ac, hsa-miR-4501, hsa-miR-3116, hsa-miR-329-3p, hsa-miR-92a-3p, hsa-miR-10b-3p, hsa-miR-24-3p, hsa-miR-27b-3p, hsa-miR-548bb-3p, hsa-miR-7155-3p,
hsa-miR-124-3p, hsa-miR-99b-3p, hsa-miR-511-3p, hsa-miR-106a-5p, hsa-miR-1257, hsa-miR-320c, hsa-miR-324-3p, hsa-miR-155-5p, hsa-miR-3187-5p, hsa-miR-4763-3p, hsa-miR-670-5p, hsa-miR-1827, hsa-miR-4736, hsa-miR-612, hsa-miR-7844-5p, hsa-miR-549a-3p, hsa-miR-216a-3p, hsa-miR-4768-3p, hsa-miR-4298, hsa-miR-4753-5p, hsa-miR-452-3p, hsa-miR-4308, hsa-miR-1207-5p, hsa-miR-548ae-3p, hsa-miR-548ah-3p,
hsa-miR-3149, hsa-miR-363-3p, hsa-miR-1226-3p, hsa-miR-3065-5p, hsa-miR-8066, hsa-miR-29a-3p, hsa-miR-3120-5p, hsa-miR-548x-3p, hsa-miR-7-5p, hsa-miR-191-5p, hsa-miR-7150, hsa-miR-340-3p, hsa-miR-488-3p, hsa-miR-484, hsa-miR-218-5p, hsa-miR-3613-3p, hsa-let-7e-5p, hsa-let-7b-5p, hsa-miR-151a-3p, hsa-miR-6807-5p, hsa-miR-4669, hsa-miR-490-3p, hsa-miR-3657, hsa-miR-1271-3p, hsa-miR-186-5p,
hsa-miR-511-5p, hsa-miR-3662, hsa-miR-603, hsa-miR-106b-5p, hsa-miR-3914, hsa-miR-744-5p, hsa-miR-423-3p, hsa-miR-421, hsa-miR-7851-3p, hsa-miR-6849-3p, hsa-miR-873-5p, hsa-miR-98-5p, hsa-miR-21-5p, hsa-miR-27a-3p, hsa-miR-3910, hsa-miR-939-3p, hsa-miR-335-3p, hsa-miR-125b-5p, hsa-miR-1303, hsa-miR-8062, hsa-miR-149-5p, hsa-miR-181b-5p, hsa-miR-378a-5p, hsa-miR-4280, hsa-miR-5571-5p,
hsa-miR-142-3p, hsa-miR-548aq-3p, hsa-miR-6888-3p, hsa-miR-6808-5p, hsa-miR-640, hsa-miR-4252, hsa-miR-3622a-5p, hsa-miR-1262, hsa-let-7c-5p, hsa-miR-877-3p, hsa-miR-1302, hsa-miR-6830-3p, hsa-miR-6791-5p, hsa-miR-661, hsa-miR-4722-5p, hsa-miR-26a-5p, hsa-miR-18a-3p, hsa-miR-532-3p, hsa-miR-8485, hsa-miR-1178-5p, hsa-miR-6860, hsa-miR-455-3p, hsa-miR-193b-3p, hsa-miR-320a-3p, hsa-miR-6864-3p,
hsa-miR-5197-5p, hsa-miR-1285-3p, hsa-miR-3937, hsa-miR-6893-5p, hsa-miR-569, hsa-miR-4477b, hsa-miR-3671, hsa-miR-222-3p, hsa-miR-128-3p, hsa-miR-19b-3p, hsa-let-7a-5p, hsa-miR-342-5p, hsa-let-7f-5p, hsa-miR-4436b-5p, hsa-miR-769-3p, hsa-miR-4284, hsa-miR-6870-3p, hsa-miR-2053, hsa-miR-4495, hsa-miR-7160-5p, hsa-miR-550a-5p, hsa-miR-3941, hsa-miR-380-3p, hsa-miR-520h, hsa-miR-6889-3p,
hsa-miR-16-5p, hsa-miR-548z, hsa-miR-6892-5p, hsa-miR-4522, hsa-miR-548d-3p, hsa-miR-548am-3p, hsa-miR-630, hsa-miR-5189-5p, hsa-miR-5100, hsa-miR-550a-3-5p, hsa-miR-5582-5p, hsa-miR-302d-5p, hsa-miR-3609, hsa-miR-4423-3p, hsa-miR-26b-5p, hsa-miR-548h-3p, hsa-miR-3136-3p, hsa-miR-548j-3p, hsa-miR-3681-3p, hsa-miR-615-3p, hsa-miR-548ah-5p, hsa-miR-7856-5p, hsa-miR-302b-5p, hsa-miR-3664-5p, hsa-miR-4796-3p,
hsa-miR-940, hsa-miR-425-5p

microRNA set: formation of cytoplasmic translation initiation complex (GO:0001732)
